Organism: Homo sapiens
Source: Gene Ontology annotations
Aspect: biological process
Evidence codes: IDA direct assay; IMP mutant phenotype; NAS non-traceable author statement

Genes annotated directly (11):
- KLRD1: involved in, NAS PMID:18448674
- KLRC2: involved in, NAS PMID:18448674
- DDA1 (DET1 and DDB1 associated 1): involved in, NAS PMID:31452512
- CUL4A (cullin 4A): involved in, NAS PMID:31452512
- LEP (leptin): involved in, IDA PMID:12504075
- KLRC1: involved in, NAS PMID:18448674
- DCAF15 (DDB1 and CUL4 associated factor 15): involved in, IMP PMID:31452512; NAS PMID:31452512
- KLRC3: involved in, NAS PMID:18448674
- RBX1 (ring-box 1): involved in, NAS PMID:31452512
- CUL4B (cullin 4B): involved in, NAS PMID:31452512
- DDB1 (damage specific DNA binding protein 1): involved in, NAS PMID:31452512

Complexes and other annotated entities (5):
- CRL4-DCAF15 E3 ubiquitin ligase complex, CUL4A variant: involved in, NAS PMID:31452512
- CD94-NKG2C natural killer receptor complex: involved in, NAS PMID:18448674
- CD94-NKG2E natural killer receptor complex: involved in, NAS PMID:18448674
- CRL4-DCAF15 E3 ubiquitin ligase complex, CUL4B variant: involved in, NAS PMID:31452512
- CD94-NKG2A natural killer receptor complex: involved in, NAS PMID:18448674

Further genes annotated to more specific terms (25):
AXL, CLEC12A, CLNK, FCGR3A, FGR, FLT3LG, GAS6, HAVCR2, HLA-E, IL12A, IL12B, IL12RB1, IL12RB2, IL18, IL23A, IL23R, MICA, MIR130A, PIBF1, PRDM1, PTPN22, RASGRP1, TYROBP, ZBTB1, ZNF683

GO term: regulation of natural killer cell activation
Any process that modulates the frequency, rate or extent of natural killer cell activation.
Identifier: GO:0032814
Synonyms: regulation of NK cell activation
Parent terms: is a regulation of lymphocyte activation
Regulates: regulates natural killer cell activation
Child terms with annotated genes: negative regulation of natural killer cell activation (7); positive regulation of natural killer cell activation (16); regulation of natural killer cell proliferation (12); regulation of natural killer cell differentiation (6)
